Transcription factor: HOXB7 (homeobox B7)
Species: Homo sapiens
Database: ChEA3 tissue library, other lower GI
Content: genes co-expressed with the factor in samples of this tissue

Co-expressed genes (300):
SMIM22, SVIP, DLX5, SYNE4, PRR34, CAPS, ORMDL2, WFDC2, PLPP2, CITED4, TSTD1, HOXB5, HOXB6, CRIP2, NAPSB, LIMS4, ARHGAP8, MSX1, CFAP276, ANKRD37, COX17, HOATZ, UCP2, ICA1, MGST2,
NHERF2, DNAJB13, RP3-454G6.2, ZDHHC12, LARP1B, DNAJC15, BICDL2, ZMYND8, RNASET2, TMSB10, PSENEN, OCIAD2, ZNF321P, CRIP1, DMKN, ISG20, NOXA1, SERINC2, VAMP8, PIERCE1, ATP5ME, MUC1, KRTCAP3, LARGE2, RAD9A,
CDK2AP2, DYDC2, TLCD1, SYNGR2, C11orf52, PIR, NPDC1, SPA17, LRRC46, DNAI2, RHEX, ATP5F1E, KIF27, CAPSL, SDF2L1, MT1F, CFAP144, TMC4, GPAA1P2, MT-ND3, SEC11C, FOXA2, DNAAF1, TUBB4B, SLC25A35,
ID1, ROPN1L, DHRS7B, TPPP3, IFI27, DYNLRB2, ZNF528, CFAP57, MAGIX, CFAP53, PPP1R13L, FHAD1, NEIL1, MIF, MMACHC, SELENOS, CFAP45, AP1M2, KLK11, TMEM265, PAX2, SYAP1, STXBP2, NUDT14, MTCO2P22,
RIIAD1, CETN2, ECI1, SYTL1, MTRNR2L4, CIMIP1, DLX6, NDUFA7, ZMYND10, LYPLA2, CDHR4, CFAP77, CIMAP3, SPMIP6, TM7SF2, SFTA2, RAB25, MAGI1, PCBD1, EBP, CFAP251, CYB5A, TMEM134, AL928654.7, S100A11,
ODAD4, MIEN1, PFDN6, MORN5, RP11-435I10.4, HEBP2, GTF3C6, CCDC78, BBOF1, IFT54, CMTM7, SPOUT1, TMEM190, MT1E, CIMAP1B, CIB1, ANKRD66, GMNN, NDUFV3, DNAAF4, UPF2, GPS2, JHY, ERLN, H2AC19,
LRTOMT, HMGN3, MRPS17, DRC3, MT1X, ZRSR2, AFMID, TMA7, PHYHD1, CFAP107, KRT8P28, LIMS3, CCNO, ATP5IF1, DUSP23, ABHD11, CIMIP2A, DPY30, MTFP1, NDUFA3, TEKT1, MAPK9, DENND6B, CFAP157, CCDC24,
B3GALT4, SNTN, SNRNP27, FAM133B, RASSF7, HOXB8, DNALI1, EIF4E2, ANKUB1, PNPT1, PHKG1, CHMP2A, RIBC2, CSTB, MT1G, CFAP126, MT1M, TUBA4B, CPTP, ASRGL1, TPD52L1, EIF5B, SNX22, NEK5, ARSD,
SYF2, MRPL41, RP11-467J12.4, UQCR10, DRC7, ARHGEF35, BEX5, LTBR, TMEM141, PMS2P1, HDHD3, FAM177A1, PFDN1, CNKSR1, HID1, CABYR, OFD1, SPEF1, TSPAN1, TMEM161B, PET100, CYB561, PCED1B, MT2A, DRC1,
VMAC, EMX2, CCDC174, FAM81B, CIMIP6, ZDHHC24, GCAT, BASP1P1, H2AJ, COA8, DTNB, TMCO1, TEKT2, ZBTB8B, CUEDC1, DYNLRB1, HOXB4, SPATA33, FANK1, WDR38, NQO1, RASEF, NUDT17, PRRG2, LRRC71,
SPACA9, TALDO1, SMARCA4, RP5-994D16.11, EME1, GARRE1, DGLUCY, DRC12, SNRNP35, NCALD, EDF1, TEKT4, MPHOSPH6, SH3GLB2, RHPN1, TMEM192, DYNC2I1, GIGYF2, MORN2, ERICH1, NARF, FKBP2, NMT1, HMGB3, ATP6V0B,
MT-ND4L, CDK11B, C1orf35, UQCRQ, RSPH1, NDUFC1, LDLRAD1, CST1, TRAPPC5, AKAP14, CLDN3, STYXL1, SCGB2A1, CFAP65, ARRDC1, WWC1, WDR93, BSPRY, TSLIG1, GMPR, TMEM258, RORC, MNAT1, KIF9, HNRNPM
